# SPI1 (Spi-1 proto-oncogene)

Organism: Homo sapiens
Source: ChEA3 tissue library, innate immunity
Content: genes co-expressed with the factor in samples of this tissue

Co-expressed genes (300):
PPP1R12C, MAP1S, SH3BP1, FERMT3, GGA1, RAB1B, EFHD2, GAS2L1, TMEM259, TFE3, NACC1, ATP6V0C, MAP3K11, ATOSB, CLCN7, DCAF15, SLC16A3, EML3, TRAPPC14, SLC4A2, ZNF865, BAX, ENG, NAA60, ARHGDIA,
FMNL1, SLC39A13, ARRB2, MAP7D1, TOR4A, ABHD17A, UBTD1, TMEM250, KIAA2013, CTDSP1, GMIP, WBP2, CMTM3, INO80E, TWF2, CTDNEP1, SLC10A3, ESRRA, GNB2, WAS, TBC1D10B, CAPNS1, PLEKHO2, TNFRSF1A, PHF23,
PGAP6, RNPEPL1, KLF16, STXBP2, ZNF787, SLC66A2, PDXK, GNA15, PFN1, PLCB3, UBE2M, DUS1L, ZNF768, GPSM3, AGAP3, RALY, GNAI2, PWWP2B, MYPOP, SLC8B1, BRI3, SCAF1, APOBR, PHC2, CAPZB,
SPNS1, SUMO3, MBD3, KIFC3, GPR68, MAN2B1, ZYX, E2F4, TSC22D4, PHETA1, ZNF668, NIBAN2, ARPC4, RING1, ZBTB7B, HDAC10, CARD19, RIN3, EMC10, PPP4C, SCAMP4, CORO1B, URM1, PDE4A, VPS37C,
TESK1, C8orf58, ANAPC2, GPX1, IFFO1, IFNGR2, RXRA, ZBTB45, VAC14, TMUB1, HM13, DOK3, SNX8, SLC66A1, CD151, KXD1, RAB35, IRF2BP1, HPS6, PPP1R35, RAB5C, CFL1, PLD2, CTSZ, EHBP1L1,
CSNK2B, RFNG, LRFN4, LTBR, CHPF2, CORO7, ARPC1B, RP11-2C24.9, UBAC1, FADD, RNASEK, NELFB, PLEKHM1, PRR14, PRR13, PLEK2, FAM151A, TFEB, PLIN3, FAM78A, TPD52L2, SLC43A2, BCKDK, KREMEN2, P2RY11,
HSF1, DAGLB, PITPNA, TATDN2, AUP1, RGS10, EXOC3, SH3GL1, SSBP4, ZNF646, PPP1R37, SGTA, VASP, CD81, LGALS1, FAM20C, HOMER3, TGFB1, RANBP3, MYO1F, PPM1M, GNPTG, TMED9, IKBKG, FIZ1,
CLN6, CPTP, DNAJC5, PRKACA, NCKAP5L, USF2, ANKRD13D, TPRG1L, MIER2, MAFB, SDF4, ABHD16B, PARVB, GSK3A, TUBGCP2, CISD3, SART1, HPS1, VPS18, TPBGL, MBD4, RPUSD1, RBM42, CAMTA2, C5AR1,
FHOD1, ACTR1A, LYL1, STARD3, C3orf62, STX1A, MOGS, PIP5K1C, GET3, GRN, DNAJB12, C11orf68, LMF2, ADRM1, DPP7, KCNAB2, NR1H2, SH3BP2, SHARPIN, PACSIN2, UNC13D, SIRT6, FKBP8, UBALD1, SIPA1,
DOK1, CDIPT, DNASE1L1, DRAP1, PIP4P1, ARL8A, TOM1, IRAK1, PNPLA2, AP2S1, ARAP1, ABHD12, FBXW5, ARHGAP4, TOLLIP, EMILIN2, SNAPC2, SCAMP2, NAB2, LEMD2, GRK6, VKORC1, CSNK1G2, TCIRG1, SLC52A2,
HPCAL1, ITPK1, MROH1, PDLIM7, ZACN, PLXND1, SH2B1, ARRDC2, TRIM47, RASAL1, ADCK2, EME2, NCF4, ALDH16A1, GAK, LIMK1, TRAPPC1, LYPLA2, JMJD8, SIRPA, DBNDD2, FOXP4, TGFBI, ZFYVE19, TNFRSF12A,
MMP24OS, CACNA2D4, SREBF1, FHL3, GSTO1, HEBP1, PPP1R18, GRK2, ASCC2, NPC2, CTDP1, IER5L, DHX34, AP1B1, RHOG, SORBS3, TNFRSF14, CENPB, DGKZ, TEPSIN, RNF126P1, B3GAT3, RABL6, SIGLEC9, WIPI2
